Cell type: Pericytes, Muller glia
Species: Mus musculus
Database: singleCellBase
Papers: Gene regulatory networks controlling vertebrate retinal regeneration
Tissue: Muller glia

Markers, PMID 33004674 (3):
- Acta2 (actin alpha 2, smooth muscle, aorta)
- Kcnj8 (potassium inwardly-rectifying channel, subfamily J, member 8)
- Pdgfrb (platelet derived growth factor receptor, beta polypeptide)
